Gene set: DG(16:0/0:0/24:1n9)
Species: Homo sapiens
Database: Harmonizome dataset HMDB Metabolites of Enzymes
Link: http://www.hmdb.ca/metabolites/HMDB56021
Set type: metabolite
Association: protein-metabolite associations by manual literature curation
Measurement: association by literature curation

Genes (108):
- PRKD1 (protein kinase D1)
- DGKQ (diacylglycerol kinase theta)
- AWAT1 (acyl-CoA wax alcohol acyltransferase 1)
- DGKH (diacylglycerol kinase eta)
- LPL (lipoprotein lipase)
- RASGRP2 (RAS guanyl releasing protein 2)
- DEF8 (differentially expressed in FDCP 8 homolog)
- RASSF1 (Ras association domain family member 1)
- PNLIP (pancreatic lipase)
- DGAT1 (diacylglycerol O-acyltransferase 1)
- KSR1 (kinase suppressor of ras 1)
- RAF1 (Raf-1 proto-oncogene, serine/threonine kinase)
- ROCK1 (Rho associated coiled-coil containing protein kinase 1)
- DGKE (diacylglycerol kinase epsilon)
- AGK (acylglycerol kinase)
- UNC13C (unc-13 homolog C)
- SLC27A1 (solute carrier family 27 member 1)
- PRKCA (protein kinase C alpha)
- PLCG2 (phospholipase C gamma 2)
- PLCB1 (phospholipase C beta 1)
- PNPLA4 (patatin like domain 4, phospholipase and triacylglycerol lipase)
- PLEKHM3 (pleckstrin homology domain containing M3)
- RASGRP4 (RAS guanyl releasing protein 4)
- PLPP2 (phospholipid phosphatase 2)
- LIPF (lipase F, gastric type)
- DGKI (diacylglycerol kinase iota)
- DGKD (diacylglycerol kinase delta)
- CIT (citron rho-interacting serine/threonine kinase)
- PRKCB (protein kinase C beta)
- RAPGEF2 (Rap guanine nucleotide exchange factor 2)
- PRKCG (protein kinase C gamma)
- DAGLB (diacylglycerol lipase beta)
- UNC13A (unc-13 homolog A)
- CDC42BPG (CDC42 binding protein kinase gamma)
- ARHGEF2 (Rho/Rac guanine nucleotide exchange factor 2)
- PGS1 (phosphatidylglycerophosphate synthase 1)
- PRKCE (protein kinase C epsilon)
- RASGRP1 (RAS guanyl releasing protein 1)
- PLPP1 (phospholipid phosphatase 1)
- PRKCH (protein kinase C eta)
- LIPE (lipase E, hormone sensitive type)
- MOGAT1 (monoacylglycerol O-acyltransferase 1)
- LIPC (lipase C, hepatic type)
- BRAF (B-Raf proto-oncogene, serine/threonine kinase)
- SGMS2 (sphingomyelin synthase 2)
- PLCD4 (phospholipase C delta 4)
- VAV3 (vav guanine nucleotide exchange factor 3)
- PRKCZ (protein kinase C zeta)
- ROCK2 (Rho associated coiled-coil containing protein kinase 2)
- PLCH2 (phospholipase C eta 2)
- PLCB3 (phospholipase C beta 3)
- DGKG (diacylglycerol kinase gamma)
- PLCB4 (phospholipase C beta 4)
- PNLIPRP3 (pancreatic lipase related protein 3)
- VAV2 (vav guanine nucleotide exchange factor 2)
- TRPC7 (transient receptor potential cation channel subfamily C member 7)
- UNC13B (unc-13 homolog B)
- AKAP13 (A-kinase anchoring protein 13)
- TRPC3 (transient receptor potential cation channel subfamily C member 3)
- GMIP (GEM interacting protein)
- PLCG1 (phospholipase C gamma 1)
- DGKK (diacylglycerol kinase kappa)
- STAC3 (SH3 and cysteine rich domain 3)
- PRKCI (protein kinase C iota)
- DGKA (diacylglycerol kinase alpha)
- SGMS1 (sphingomyelin synthase 1)
- PRKD2 (protein kinase D2)
- ARAF (A-Raf proto-oncogene, serine/threonine kinase)
- GAL3ST1 (galactose-3-O-sulfotransferase 1)
- CDC42BPB (CDC42 binding protein kinase beta)
- AWAT2 (acyl-CoA wax alcohol acyltransferase 2)
- PLCD1 (phospholipase C delta 1)
- PNPLA2 (patatin like domain 2, triacylglycerol lipase)
- PLCB2 (phospholipase C beta 2)
- MOGAT2 (monoacylglycerol O-acyltransferase 2)
- PNLIPRP2 (pancreatic lipase related protein 2 (gene/pseudogene))
- PCYT1A (phosphate cytidylyltransferase 1A, choline)
- ARHGAP29 (Rho GTPase activating protein 29)
- PLCD3 (phospholipase C delta 3)
- CEL (carboxyl ester lipase)
- PLCE1 (phospholipase C epsilon 1)
- DAGLA (diacylglycerol lipase alpha)
- KSR2 (kinase suppressor of ras 2)
- CDIPT (CDP-diacylglycerol--inositol 3-phosphatidyltransferase)
- PLCZ1 (phospholipase C zeta 1)
- PRKD3 (protein kinase D3)
- LIPG (lipase G, endothelial type)
- ARHGAP45 (Rho GTPase activating protein 45)
- TNS2 (tensin 2)
- MYO9B (myosin IXB)
- PNPLA3 (patatin like domain 3, 1-acylglycerol-3-phosphate O-acyltransferase)
- PRKCD (protein kinase C delta)
- PLPP3 (phospholipid phosphatase 3)
- ARHGEF28 (Rho guanine nucleotide exchange factor 28)
- PNLIPRP1 (pancreatic lipase related protein 1)
- DGAT2L6 (diacylglycerol O-acyltransferase 2 like 6)
- CHPT1 (choline phosphotransferase 1)
- CDC42BPA (CDC42 binding protein kinase alpha)
- TRPC6 (transient receptor potential cation channel subfamily C member 6)
- PITPNM1 (phosphatidylinositol transfer protein membrane associated 1)
- CDS1 (CDP-diacylglycerol synthase 1)
- DGAT2 (diacylglycerol O-acyltransferase 2)
- CDS2 (CDP-diacylglycerol synthase 2)
- MOGAT3 (monoacylglycerol O-acyltransferase 3)
- PLEKHM1 (pleckstrin homology and RUN domain containing M1)
- PLCH1 (phospholipase C eta 1)
- PRKCQ (protein kinase C theta)
- DGKB (diacylglycerol kinase beta)
